Organism: Homo sapiens
Source: Human Phenotype Ontology gene annotations

Genes with this phenotype in their diseases (8):
- EPHB2 (EPH receptor B2): bleeding disorder, platelet-type, 22 (OMIM:618462, 2/2)
- F13A1 (coagulation factor XIII A chain): Congenital factor XIII deficiency (ORPHA:331, occasional)
- F13B (coagulation factor XIII B chain): Congenital factor XIII deficiency (ORPHA:331, occasional)
- F8 (coagulation factor VIII): Moderate hemophilia A (ORPHA:169805, frequent)
- KRT1 (keratin 1): Ichthyosis hystrix of Curth-Macklin (ORPHA:79503, occasional)
- LMAN1 (lectin, mannose binding 1): Combined deficiency of factor V and factor VIII (ORPHA:35909, frequent)
- MCFD2 (multiple coagulation factor deficiency 2, ER cargo receptor complex subunit): Combined deficiency of factor V and factor VIII (ORPHA:35909, frequent)
- SLC37A4 (solute carrier family 37 member 4): congenital disorder of glycosylation, type IIw (OMIM:619525, 1/1)

Phenotype: Bleeding with minor or no trauma
Significant bleeding or hemorrhage without significant precipitating factor.
Identifier: HP:0011889
Synonyms: Easy bleeding
Parent terms: is a Abnormal bleeding
